# magnesium ion transport

Organism: Rattus norvegicus
Source: Gene Ontology annotations
Aspect: biological process
Evidence codes: IBA biological aspect of ancestor; IEA electronic annotation; ISO sequence orthology; ISS sequence or structural similarity

The directed movement of magnesium (Mg) ions into, out of or within a cell, or between cells, by means of some agent such as a transporter or pore.

Genes annotated directly (17):
- Slc41a2 (solute carrier family 41 member 2): involved in, IEA; ISO
- Nipal4 (NIPA-like domain containing 4): involved in, IEA; IBA; ISO
- Mmgt2 (membrane magnesium transporter 2): involved in, ISS
- Nipa1 (NIPA magnesium transporter 1): involved in, IEA; ISO
- Mmgt1 (membrane magnesium transporter 1): acts upstream of or within, ISO | involved in, ISS; ISO
- Slc41a3 (solute carrier family 41, member 3): involved in, IEA
- Nipal3 (NIPA-like domain containing 3): involved in, IEA
- Trpm7 (transient receptor potential cation channel, subfamily M, member 7): involved in, ISS; ISO
- Nipal1 (NIPA-like domain containing 1): involved in, IEA; IBA; ISO
- Nipal2 (NIPA-like domain containing 2): involved in, IEA; IBA
- Magt1 (magnesium transporter 1): acts upstream of or within, ISO
- Kcnj2 (potassium inwardly-rectifying channel, subfamily J, member 2): acts upstream of or within, ISO
- Cnnm4 (cyclin and CBS domain divalent metal cation transport mediator 4): acts upstream of or within, ISO | involved in, IBA
- Slc41a1 (solute carrier family 41 member 1): involved in, IEA; ISO
- Cnnm2 (cyclin and CBS domain divalent metal cation transport mediator 2): acts upstream of or within, ISO
- Tusc3 (tumor suppressor candidate 3): acts upstream of or within, ISO | involved in, ISO
- Nipa2 (NIPA magnesium transporter 2): involved in, IEA; IBA; ISO

Shown not to apply (1):
- Tusc3 : involved in, ISO

Further genes annotated to more specific terms (5):
Slc11a1, Trpm6, Mrs2, Tmem94, Zdhhc13

Identifier: GO:0015693
Parent terms: is a metal ion transport
Child terms with annotated genes: magnesium ion transmembrane transport (19)
